mmu-miR-5117
Mus musculus, Enrichr library TargetScan microRNA 2017

Set type: predicted targets of a microRNA
Resource: http://www.targetscan.org/

Genes (1786):
6430548M08Rik, A1cf, A4galt, Aak1, Aars2, Aass, Abat, Abcb9, Dcc, Abcc9, Abcd2, Abcf2, Abcg2, Abhd13, Abi1, Abl2, Ablim1, Acer3, Acot7, Acox1, Acsl1, Acsl5, Acsl6, ACSM2A, ACSM2B,
Acvr2b, Adam15, Adam22, Adam9, Adamts5, Adamts6, Adamtsl3, Adarb1, Adarb2, Adcy1, Adcy9, Adcyap1, Add3, Adgrd1, Adgrg2, Ado, Adprhl1, Adra2b, Adrm1, Afap1l2, Afdn, Aff3, Agmo, Ago2, Agpat3,
Agpat5, Agr3, Ahcyl1, Ahi1, Ak1, Ak4, Akap11, Akap5, Akirin1, Aknad1, Akr1b10, Akr1d1, Akt3, Alg10, Alox12, Amd1, Amer1, Amer2, Ammecr1l, Amotl2, Ampd3, Amz2, Ank, Ank3, Ankle2,
Ankrd17, Ankrd40, Ankrd49, Ankrd52, Anp32a, Antxr2, Anxa6, Aoc2, Ap1ar, Ap1s2, Ap1s3, Apba1, Apbb1, Apbb2, Apip, Aplp1, Appbp2, Aqp4, Arap3, Arf6, Arfgef1, Arg2, Arhgap20, Arhgap21, Arhgap31,
Arhgap33, Arhgap42, Arhgap5, Arhgef12, Arhgef17, Arhgef38, Arhgef39, Arhgef6, Arl14, Arl15, Arl8b, Armcx3, Arpp19, Arsj, Arsk, Artn, Asb8, Ascl1, Ash1l, Asph, Asrgl1, Astn1, Atf7, Atf7ip2, Atg12,
Atp11a, Atp11b, Atp1b2, Atp2b2, Atp2b3, Atp2b4, Atp2c1, ATP5J2-PTCD1, Atp6v0a1, Atp6v1a, Atrx, Atxn1, Atxn10, Atxn1l, Avpi1, AW554918, Azin1, B3galt2, B4galt6, Bag5, BAGE2, BAGE3, BAGE4, BAGE5, Bahcc1,
Baiap3, Bbip1, Bcap29, Bcl2, Bcl2l11, Bcl6, Bcl7b, Bend2, Bend3, Bend4, Bfar, Bloc1s6, Bltp3a, Bmpr1a, Bmpr2, Bnc2, Borcs5, Bpifa1, Bpnt2, Brap, Brinp1, Brip1, Brwd1, Brwd3, Btaf1,
Btbd3, Btbd7, Btg1, Bud23, Bzw1, C10ORF105, C10ORF99, C12ORF29, C15ORF41, C16ORF54, C17ORF102, C1ORF122, C1qc, C1ql4, C1qtnf7, C20ORF194, C21ORF91, C2ORF69, C3ORF22, C3ORF38, C3ORF58, C3ORF70, C4ORF19, C5ORF24, C5ORF30,
C5ORF51, C8ORF44-SGK3, C9ORF152, C9ORF57, C9orf72, Ca5b, Cab39l, Cacnb4, Cadm1, Calcrl, Caln1, Camsap1, Caprin1, Capsl, Cast, Cavin2, Cbl, Cbln2, Cbx2, Ccbe1, Ccdc112, Ccdc138, Ccdc170, Ccdc186, Ccdc39,
Ccdc50, Ccdc86, Ccdc87, Ccdc88a, Ccdc93, Ccnd1, Ccne2, Ccng1, Ccnj, Ccnt2, Ccny, Ccp110, Ccsap, Ccser2, Cd160, Cd164, Cd200r1, Cd22, Cd2ap, Cd300a, Cd47, Cd59a, Cd84, Cdadc1, Cdc14a,
Cdc27, Cdc42, Cdc42ep4, Cdc7, Cdc73, Cdh12, Cdh2, Cdk14, Cdk17, Cdk19, Cdk4, Cdkn1b, Cdkn2aip, Cdkn2b, Cds2, Ceacam1, Cebpa, Cebpg, Celf1, Celf2, Cep170, Cep192, Cep57l1, Cers3, Cert1,
CES3, Cgnl1, Chchd3, Chchd5, Chic1, Chm, Chrna2, Chst15, Chst3, Churc1, Clca2, Clcn3, Clcn4, Clcn5, Clcn6, Cldn11, Cldn12, Cldnd1, Clec12b, Clec2l, Clip1, Clip3, Cln8, Clspn, Cmip,
Cmtm4, Cnep1r1, Cngb3, Cnnm3, Cnot2, Cnot6, Cnot6l, Cnr1, CNTNAP3B, Coa5, Cog5, Col15a1, Col19a1, Col24a1, Col4a1, Col4a3, Copa, Coq2, Corin, Coro2a, Coro6, Cped1, Cpm, Cpne3, Cpped1,
Cpsf6, Creb5, Crebzf, Creld1, Crim1, Cript, Crnkl1, Crtap, Csmd3, Csnk1g1, Csnk2a1, Csrnp3, Csrp1, CTAG1A, CTAG1B, Ctag2, Ctc1, Ctcfl, Scp2, Ctdspl, Ctnnd1, Cul5, Cux1, Cux2, Cxadr,
Cxcl9, Ahrr, CYP2C8, Cyp2u1, Cyria, Dapk2, Daw1, Dbt, Dcaf1, Dcaf17, Dcbld2, Dcdc2a, Dctd, Dctn1, Dcun1d1, Dcun1d3, Dcx, Ddah1, Ddhd1, Ddx3x, Ddx3y, Ddx6, Decr1, Dele1, Dennd10,
Dennd4a, Derl1, Dgkb, Dgke, Dgkg, Dhdds, Dhrs7b, Dhx40, Diaph3, Dip2a, Dip2c, Diras2, Disc1, Dlg1, Dlg2, Dlx6, Dmac2l, Dmd, Dmxl1, Dnaja3, Dnajc16, Dnal1, Dnali1, Dnhd1, Dok6,
Dpp6, Dpy19l4, Drp2, Dpysl3, Dsg1a, Dsg3, Dst, Dstyk, Dtna, Dtx1, Dusp16, Dusp6, Dvl1, Dync1li2, Dynlt3, Dynlt5, Dyrk2, Ebf1, Ect2l, Eda, Eda2r, Edc3, Edem3, Eeig2, Efr3a,
Egln1, Ehf, Eif1ax, Eif3j1, Eif4e3, Eif4g3, Elf5, Elfn1, Elk4, Eml6, Enah, Eng, Enkur, Enox2, Enpp1, Enpp6, Entpd3, Entr1, Epb41l3, Epha3, Epha7, Ephb2, Epm2aip1, EPPIN-WFDC6, Erap1,
Ercc6, Erg, Erlec1, Erlin1, Erlin2, Ermn, Esr1, Esrrg, Etnk1, Etv1, Etv5, Etv6, Evi5, Exd2, Exo5, Exosc1, Exosc3, F2rl1, F9, Fabp7, Fam120aos, Fam131b, Fam135b, Fam13a, Fam169a,
Fam177a, Fam199x, Fam20b, Fam219a, Fam3a, Fam8a1, Fastkd2, Fat3, Fate1, Fbn2, Fbrs, Fbrsl1, Fbxl3, Fbxl5, Fbxo22, Fbxo30, Fbxo32, Fbxo45, Fbxw2, Fcer1g, Fcgr2b, Fcho2, Fcmr, Fem1c, Fetub,
Fez2, Fgb, Fgd4, Fgd6, Fgf12, Fgf2, Fgf5, Fhdc1, Fhip2a, Fhl5, Fktn, Flnc, Flrt3, Fmnl2, Fmo1, Fmo2, Fmo5, Fmr1, Fndc3a, Fndc3b, Fndc5, Fnip1, Foxe1, Foxf1, Foxf2,
Foxg1, Foxi2, Foxj2, Foxred2, Fras1, Frem1, Frk, Frmd4b, Frmd6, Frs2, Fsip1, Fstl4, Fuca2, Fundc2, Fut9, Fzd3, Fzd5, G2e3, Gabra4, Gabra6, Gabrg1, Gadl1, GAGE1, Galnt2, Galnt3,
Galnt6, Galp, Gbx2, Gdf6, Gdnf, Gemin5, Gemin7, Ggact, Ggcx, Ghsr, Gid4, Gid8, Gins3, Git2, Gja3, Gjb3, Gjd3, Gk5, Gldc, Glis3, Glrx3, Glul, Glyat, Gna12, Gna13,
Gnai3, Gnb5, Gng12, Gng2, Gnptg, Golm1, Golm2, Gorasp2, Gosr1, Got1, Gp5, Gpatch8, Gpc5, Gpm6a, Gpr12, Gpr137c, Gpr146, Gpr155, Gpr156, Gpr19, Gpr26, Gpr34, Gpr88, Gprc5b, Gprin3,
Gramd1c, Gramd4, Grem1, Gria1, Gria2, Gria3, Gria4, Grid1, Grin3a, Grip1, Grk3, Gsap, Gsk3b, Gstcd, Gtpbp1, Gxylt1, Gyg1, H3f3b, Hal, Hapln1, Haus6, Hbs1l, Hcfc2, Hdac9, Hddc3,
Heatr5a, Hebp1, Heca, Hecw2, Hemgn, Herc2, Hes1, Hes2, Hes6, Hes7, Hey2, Hhla1, Hibadh, Hipk2, Hivep2, HLA-DMB, HLA-DOA, Hlcs, Hmgcr, Hnf4g, Hnrnpa0, Hnrnpa3, Cpd, Homez, Hook3,
Hopx, Hoxa1, Hoxa13, Hoxc8, Hoxd8, Hpgds, Hpse2, Hs2st1, Hs3st3a1, Hs3st3b1, Hs3st4, Hs3st5, Hsbp1, Hsd3b2, Hsf2, Hsf2bp, Hspa12b, Hspbp1, Htr1f, Ice2, Id4, Ido2, Ier5l, Ifngr2, Ifnk,
Ift57, Ift70b, Igdcc4, Igf1, Igf2, Igf2bp1, Igf2bp3, Igfbp3, Igfbp5, IGSF22, Igsf6, Ikzf2, Il10rb, Il17d, Il17ra, Il17rb, Il18r1, Il2ra, Il33, Il6ra, Il6st, Imp4, Impact, Ino80d, Inpp4b,
INS-IGF2, Insig1, Insl6, Insr, Ipmk, Ipo7, Iqsec1, Iqsec3, Irf1, Irf6, Irs2, Irx2, Irx3, Isl1, ISY1-RAB43, Itch, Itga2, Itga3, Itga4, Itga6, Itga9, Itgav, Itgb8, Itih5, Itm2b,
Itpr1, Itsn2, Iyd, Jade3, Jam2, Jazf1, Jmjd6, Jmy, Jup, Kansl1l, Kat2b, Katnbl1, Katnip, Kazn, Kcna5, Kcna7, Kcnab1, Kcne4, Kcnh1, Kcnh2, Elk1, Kcnj1, Kcnj3, Kcnk1, Kcnma1,
Kcnn2, Kcns1, Kctd12, Kctd16, Kctd4, Kctd5, Kdm4c, Kdm5a, Kdm7a, KIAA0355, KIAA0825, KIAA1211, KIAA1324L, KIAA1755, Kif13b, Kif1b, Kif24, Kif5b, Klf13, Klf4, Klf8, Klf9, Klhdc10, Klhl18, Klhl20,
Klhl23, Klhl24, Klhl31, Kmt2c, Kpna3, Kpna4, Kpna6, Krabd3, Kras, Krt34, Ksr2, Lacc1, Lama3, Lamc2, Lamtor3, Lancl1, Larp4, Larp6, Lclat1, Lcor, Lcorl, Lhfpl2, Lhfpl3, Lhfpl6, Limch1,
Lims1, LINC01465, LINC01600, Litaf, Lix1, Lman1, Lmbrd2, Lmln, Lmtk2, Loxl2, Lpar1, Lpcat1, Lpcat2, Lpp, Lrat, Lratd2, Lrch2, Lrp11, Lrp1b, Lrp4, Lrrc58, Lrrk2, Lrrn2, Lrrtm3, Lsamp,
Lsm14a, Lta, Lurap1l, Luzp1, Luzp2, Lypla1, Mab21l1, Macc1, Maf, Mageb2, Maml1, Man1a2, Man1c1, Man2a2, Manbal, Maoa, Map2, Map2k4, Map3k2, Map4k4, Map7, Map7d3, Mapk1, Mapk6, Mapkap1,
Mapkbp1, Mapre2, Ebf3, Marchf1, Marchf6, Marcks, Marf1, Masp1, Mbd1, Mbl2, Mbnl3, Mboat2, Mbtd1, Mcc, Mccc2, Mcf2l, Mcfd2, Mcl1, Mcts1, Mcur1, Mecp2, Med13, Med13l, Med30, Med7,
Megf10, Megf9, Meis2, Meox2, Mettl14, Mfap3l, Mfn2, Mgll, Mgme1, Mgmt, Mib1, Micu3, Mief1, Mier3, Mims1, Mipol1, Mkln1, Mlf1, Mlh3, Mlst8, Mmaa, Mmd, Mmp13, Mmp16, Mmrn1,
Mms22l, Mn1, Mob1b, Mob4, Mocs1, Mpped1, Mprip, Mr1, Mre11a, Mrgbp, Mroh9, Mrpl17, Mrpl30, Mrpl35, Mrpl52, Mrps25, Msc, Msl2, Msn, Msr1, Msrb1, Msrb2, Msrb3, mt-Tp, Psap,
Mtfr1, Mthfd2l, Mthfr, Mtmr9, Mtpap, Mtrr, Mtss1, Mturn, Myb, Mycbp2, Myct1, Myh11, Mylk4, Myo1c, Myo3b, Myo5a, Myo5b, Myom3, Myrip, Myzap, N4bp1, Naa11, Naa15, Naa38, Naaa,
Nab1, Nabp2, Naca, Nampt, Nanos2, Nav1, Nav3, Naxd, Nbr1, Ncam1, Ncan, Ncbp2, Ncor1, Ndc1, Ndrg1, Ndufb4, Necab3, Nefl, Nek9, Nell1, Neto1, Nexmif, Nfasc, Nfat5, Nfe2l1,
Nfia, Nfib, Nfkbie, Nfya, Ngdn, Nherf1, Nhlh2, Niban1, Nicn1, Nid2, Nipa1, Nipa2, Nipbl, Nkain2, Nkd1, Nkx2-9, Nln, Nlrp2, Nlrp4e, Nmnat3, Nova1, Nox1, Nox4, Npepps, Npy2r,
Nr1i2, Nr3c1, Nr3c2, Nr5a1, Nr5a2, Nrk, Nrp1, Nrxn1, Nsd2, Nsfl1c, Ntaq1, Ntm, Ntn1, Ntsr1, Nubpl, Nudt12, Nudt4, Nudt7, Nuf2, Nufip2, Numb, Nup58, Nxf1, Nxt2, Oas2,
Olfm1, Olfm3, Olfml2a, Onecut2, Opalin, Ophn1, Orc6, Osbp2, Osbpl8, Oser1, Otc, Otop2, Otud3, Otx1, Oxct1, Oxsr1, P2rx2, P2ry12, Pabpc1l2a, Pabpc1l2b, Pacc1, Pafah1b1, Paip2b, Pak2, Pakap,
Papolg, Pag1, Papss1, Paqr3, Paqr9, Pard3b, Pard6b, Parp8, Parp9, Parva, Pax2, Pax7, PBOV1, Pcdh11x, PCDH11Y, Pcdh15, Pcdh17, Pcdh19, Pcdh20, Pcdh7, Pcgf5, Pcgf6, Pcsk1, Pcsk6, Pcyt1a,
Pdc, Pdcd11, Pdcd1lg2, Pde11a, Pde12, Pde4b, Pde4d, Pde5a, Pdik1l, Pdk3, Peak1, Pecam1, Peli1, Pex13, Pex5l, Pfkfb4, Pgap2, Pgk1, Pgp, Pgpep1, Pgr, Phactr2, Phf12, Phf14, Phf20, Phf20l1,
Phf23, Phf24, Phf6, Phf8, Phlda1, Phlpp1, Phlpp2, Phyhipl, Pi15, Pianp, Picalm, Pigk, Pigx, Pik3ca, Pik3ip1, Pik3r3, Pik3r6, Pja2, Pkn2, Pla2g4e, Plaat5, Plag1, Plau, Plch1, Plcl1,
Pld5, Plekha5, Plekha8, Plekhb2, Plekhh1, Plekhm3, Pllp, Pln, Plpp1, Plscr3, Plxna4, Plxnc1, Pnkd, Pnpo, Pold4, Pole3, Pomt2, Pou4f1, Pou6f1, Ppara, Ppargc1a, Ppargc1b, Ppcdc, Ppil2, Ppm1b,
Ppme1, Ppp1cb, Ppp1r12a, Ppp1r16b, Ppp1r9a, Ppp2r2a, Ppp2r5c, Ppp3ca, Ppp4r1, Ppp6c, Prdm15, Prdm9, Prepl, Prkacb, Prkca, Prkcq, Prkd1, Pkd2, Prlr, Prok1, Prom1, Prpf40a, Prpf4b, Prrc2b, Prrg1,
Prrg4, Prss23, Prx, Psip1, Psme4, Psmf1, Ptar1, Ptcd1, Ptchd4, Pten, Ptger3, Ptger4, Ptges3, Ptgfr, Ptgfrn, Ptgr2, Ptgr3, Pth2r, Ptn, Ptpn13, Ptpn14, Ptprb, Ptprj, Ptprq, Purb,
Purg, Pusl1, Qdpr, Qki, Qpct, Qrich1, Rab11fip1, Rab18, Rab1a, Rab22a, Rab23, Rab33b, Rab37, Rab3b, Rab3d, Rab3gap2, Rab43, Rabgef1, Rac1, Rad50, Rag1, Rala, Ralgapa2, Ralgps1, Rap1a,
Rap1gap2, Rap2a, Rapgef6, Rapgefl1, Rarb, Rasal2, Rasgrp3, Rassf3, Rassf6, Rbak, Rbbp9, Rbm12b1, Rbm14, Rbm27, Rbm4, Rbm41, Rbm43, Rbms2, Rbmx, Dsc1, Rcbtb1, Rcor3, Rdh11, Reep3, Rell1,
Ret, Rfx3, Rfx4, Rfx7, Rfxap, Rgmb, Rgs6, Rgs7, Rhobtb1, Rhoq, Ric1, Ric3, Ric8b, Rimkla, Rimklb, Rims1, Rims2, Rin2, Rint1, Riox2, Rlim, Rmnd5a, Rnase4, Rnd2, Rnf111,
Rnf13, Rnf144a, Rnf180, Rnf187, Rnf19a, Rnf44, Rnf6, Rngtt, Robo1, Rora, Rorb, Rpa1, Rpgrip1l, Rpl7a, Rprd1a, Rprd2, Rps6ka6, Rps6kb1, Rps6kc1, Rraga, Rreb1, RSPH3, Rspo2, Rtl3, Rtl5,
Rtn1, Rufy2, Rxra, S1pr3, Samd12, Samd5, Samd8, Sarm1, Satb2, Sbf2, Sbno1, Sbspon, Sc5d, Scai, Scamp1, Scarb2, Scd1, Scn3a, Scn5a, Scn7a, Scn8a, Sdcbp, Sdcbp2, Sdr16c5, Sec14l2,
Sec22a, Selenoi, Selenot, Sema3e, Sema5a, Senp6, Sla, Sepsecs, Septin2, Septin3, Serf2, Serp1, Serpina10, Serpinb2, Serpinb8, Serpine2, Sestd1, Setbp1, Setdb2, Sf3a1, Sfmbt2, Sfrp1, Sft2d3, Sgcb, Sgcd, Sgk3,
Sgpp1, Sh3bgrl, Sh3gl2, Sh3glb1, Sh3pxd2a, Sh3pxd2b, Sh3tc2, Shank3, She, Shisa3, Shisa7, Shisal2b, Shprh, Shroom4, Sik3, Sike1, Sim1, Sirt1, Siva1, Six1, Six4, Skap2, Slc12a6, Slc14a1, Slc14a2,
Slc15a5, Slc16a1, Slc17a4, Slc1a2, Slc1a3, Slc22a15, Slc22a6, Slc25a13, Slc25a24, Slc25a30, Slc25a43, Slc27a4, Slc2a13, SLC2A4RG, Slc30a4, Slc30a7, Slc33a1, Slc35d1, Slc36a1, Slc38a12, Slc38a4, Slc39a12, Slc39a14, Slc40a1, Slc43a2,
Slc44a1, Slc4a4, Slc4a7, Slc5a12, Slc5a7, Slc72a1, Slc7a11, Slc7a14, Slc7a2, Slc7a6, Slc9a2, Slc9a6, Slco3a1, Slco4c1, Slirp, Slitrk3, Slitrk6, Slk, Smad2, Smad4, Smarca5, Smc1a, Smco3, Smg7, Smim15,
Smyd1, Smyd4, Snap25, Snrnp48, Snrpe, Sntb1, Sntb2, Sntn, Snx10, Snx13, Snx2, Snx21, Snx24, Snx27, Snx29, Snx30, Snx8, Sorcs1, Sort1, Sowaha, Sox10, Sox15, Sox6, Sp4, Sp7,
Spag11b, Spag6, Spag9, Spata4, Spata6, Spdya, Specc1l, Spen, Spesp1, Sphkap, Spi1, Spon1, Spop, Spopl, Sppl3, Spred1, Spred2, Sprn, Sprr4, Spry4, Sptbn1, Sptlc1, Srek1ip1, Srf, Srgap1,
Srgap2, Srgap3, Srprb, Srrm4, Srsf6, Ss18l1, St8sia3, STAG3L4, Stard7, Steap2, Stk17b, Stk33, Stk35, Stn1, Stox1, Stox2, Strn3, Stum, Stx2, Stxbp5l, Sub1, Sulf2, Sun1, Svip, Svop,
Sycp2, Syk, Syncrip, Syndig1, Synj2bp, Synm, Synpo2, Sytl2, Szt2, Tacc1, Tada2b, Taf7l, Taf9b, Tanc2, Taok1, Tars3, Tasor, Tbc1d1, Tbc1d12, Tbc1d24, Tbc1d30, Tbc1d5, Tbc1d8b, Tbl1x, Tbx3,
Tceal8, Tcf12, Tchp, Tcta, Tead1, Tenm1, Tent2, Tent4a, Tent4b, Tent5a, Tent5c, Tent5d, Tesmin, Tet2, Tex19.1, Tfam, Tfap2c, Tfb1m, Tfcp2l1, Tfdp2, Tfpi, Tgfb2, Tgfbr1, Thap2, Thbd,
Thbs2, Thoc2, Thpo, Thrb, Thsd7a, Tia1, Tifa, Timp2, Tlcd5, Tle4, Tll1, Tm9sf2, Tm9sf3, Tmcc1, Tmem106b, Tmem135, Tmem150c, Tmem163, Tmem167, Tmem170b, Tmem181a, Tmem182, Tmem186, TMEM189-UBE2V1, Tmem208,
Tmem209, Tmem218, Tmem236, Tmem242, Tmem245, Tmem250, Tmem255a, TMEM257, Tmem260, Tmem33, Tmem41a, Tmem47, Tmem63b, Tmem63c, Tmem92, Tmod2, Tmpo, Tmprss15, Tmprss2, Tmsb10, Tmtc1, Tmtc2, Tmtc3, Tnfaip8l2, Tnfrsf11a,
Tnfrsf1a, Tnfrsf21, Tnfrsf8, Tnfsf15, Tnik, Tnpo1, Tom1l2, Tpd52l2, Tprg1l, Traf1, Traf6, Trak1, Trappc10, Trappc11, Trdn, Trim10, Trim14, Trim33, Trim41, Trim44, Trim58, Trim66, Trim9, Triqk, Trmt6,
Trp73, Trpm5, Trps1, Tsga13, Tshz2, Tspan14, Tspan33, Ttc14, Ttc3, Ttc39c, Ttpal, Tubb1, Tubb4b, Tubgcp3, Tubgcp5, Tulp4, Tut4, Txndc16, Txnip, Txnrd3, Tyw2, Tyw5, Uaca, Ube2d1, Ube2d4,
Ube2g1, Ube2k, Ube2n, Ube2v1, Ube4a, Ubl3, Ubl4a, Ubl4b, Ubn2, Ubp1, Ubr1, Ubxn4, Ubxn7, Uggt1, Uhmk1, Ulk2, Unc5c, Upp1, Ush1c, Usp12, Usp25, Usp31, Usp37, Usp46, Usp47,
Usp8, Usp9x, Ust, Utrn, Uvrag, Vapa, Vav3, Vcl, Vcpip1, Vcpkmt, Vegfc, Veph1, Vma21, Vnn1, Vps26a, Vps26c, Vps29, Vps37a, Vps37c, Vsig1, Vsx1, Vta1, Vwa3a, Vwc2, Wars2,
Wdfy3, Wdhd1, Wdr41, Wdr44, Wdr7, Wdr72, Wipf1, Wipi2, Wnt16, Wtap, Wwtr1, Xiap, Xk, Xpnpep3, Xpo4, Xpr1, Xrn1, Yap1, Ydjc, Yipf5, Ypel4, Ythdc2, Ythdf1, Yy2, Zbp1,
Zbtb1, Zbtb10, Zbtb18, Zbtb37, Zbtb4, Zbtb44, Zbtb6, Zbtb7a, Zc3h11a, Zc3h12b, Zc3hav1, Zcchc2, Zcchc24, Zdhhc21, Zdhhc6, Zfand3, Zfp12, Zfp148, Zfp202, Zfp319, Zfp354a, Zfp367, Zfp445, Zfp451, Zfp609,
Zfp639, Zfp652, Zfp654, Zfp661, Zfp697, Zfp704, Zfp784, Zfp800, Zfp879, Zfp91, Zfx, Zfyve16, Zfyve21, Zhx2, Zkscan2, Zmat3, Zmym2, Zmym4, ZNF248, ZNF275, ZNF3, ZNF449, ZNF572, ZNF582, ZNF605,
ZNF606, ZNF644, ZNF780B, ZNF80, Znrf1, Zscan29, Zswim2, Zwilch, Zxdb
